Cell type: Neutrophil, Lymph
Species: Mus musculus
Database: CellMarker 2.0
Cell Ontology: CL:0000775
Papers: Neuron-derived neuropeptide Y fine-tunes the splenic immune responses. Neuron 2022 (PMID 35139365)
Tissue: Lymph
Condition: normal

Marker genes (3):
- S100a9 (S100 calcium binding protein A9 (calgranulin B)): review (PMID 35139365)
- S100a8 (S100 calcium binding protein A8 (calgranulin A)): review (PMID 35139365)
- Il1b (interleukin 1 beta): review (PMID 35139365)
